ciliary body morphogenesis
Sus scrofa, Gene Ontology annotations

The process in which the ciliary body generated and organized. The ciliary body is the circumferential tissue inside the eye composed of the ciliary muscle and ciliary processes.

Identifier: GO:0061073
Parent terms: is a anatomical structure morphogenesis; part of camera-type eye morphogenesis
Aspect: biological process
Evidence codes: IEA electronic annotation

Genes annotated directly (1):
- FOXE3 (forkhead box E3): involved in, IEA
